# spliceosomal complex

Organism: Macaca mulatta
Source: Gene Ontology annotations
Aspect: cellular component
Evidence codes: IBA biological aspect of ancestor; IEA electronic annotation; ISS sequence or structural similarity

Any of a series of ribonucleoprotein complexes that contain snRNA(s) and small nuclear ribonucleoproteins (snRNPs), and are formed sequentially during the spliceosomal splicing of one or more substrate RNAs, and which also contain the RNA substrate(s) from the initial target RNAs of splicing, the splicing intermediate RNA(s), to the final RNA products. During cis-splicing, the initial target RNA is a single, contiguous RNA transcript, whether mRNA, snoRNA, etc., and the released products are a spliced RNA and an excised intron, generally as a lariat structure. During trans-splicing, there are two initial substrate RNAs, the spliced leader RNA and a pre-mRNA.

Genes annotated directly (3):
- DDX41 (DEAD-box helicase 41): part of, IBA | colocalizes with, IEA
- KHDC4 (KH domain containing 4, pre-mRNA splicing factor): colocalizes with, IBA; IEA
- TFIP11 (tuftelin interacting protein 11): part of, IEA; ISS

Genes annotated directly: part of, IEA (97):
- API5 (apoptosis inhibitor 5)
- SF3B2 (splicing factor 3b subunit 2)
- CWC25 (CWC25 spliceosome associated protein homolog)
- SNRPD2 (small nuclear ribonucleoprotein D2 polypeptide)
- PRPF4 (pre-mRNA splicing tri-snRNP complex factor PRPF4)
- SNRNP70 (small nuclear ribonucleoprotein U1 subunit 70)
- SNRPA (small nuclear ribonucleoprotein polypeptide A)
- CWC15 (CWC15 spliceosome associated protein homolog)
- LOC719351
- SF3B1 (splicing factor 3b subunit 1)
- SF3B4 (splicing factor 3b subunit 4)
- BUD13 (BUD13 homolog)
- CWC22 (CWC22 spliceosome associated protein homolog)
- SF3B6 (splicing factor 3b subunit 6)
- LSM6 (LSM6 homolog, U6 small nuclear RNA and mRNA degradation associated)
- DDX23 (DEAD-box helicase 23)
- DHX8 (DEAH-box helicase 8)
- PRPF31 (pre-mRNA processing factor 31)
- CDC40 (cell division cycle 40)
- SNRNP48 (small nuclear ribonucleoprotein U11/U12 subunit 48)
- SNRNP27 (small nuclear ribonucleoprotein U4/U6.U5 subunit 27)
- SF3B3 (splicing factor 3b subunit 3)
- SNRNP35 (small nuclear ribonucleoprotein U11/U12 subunit 35)
- SNRPE (small nuclear ribonucleoprotein polypeptide E)
- PPWD1 (peptidylprolyl isomerase domain and WD repeat containing 1)
- KIN (Kin17 DNA and RNA binding protein)
- SF1 (splicing factor 1)
- HNRNPA1 (heterogeneous nuclear ribonucleoprotein A1)
- WBP4 (WW domain binding protein 4)
- SNW1 (SNW domain containing 1)
- GEMIN2 (gem nuclear organelle associated protein 2)
- LSM4 (LSM4 homolog, U6 small nuclear RNA and mRNA degradation associated)
- RBMX2 (RNA binding motif protein X-linked 2)
- PTBP2 (polypyrimidine tract binding protein 2)
- SF3A1 (splicing factor 3a subunit 1)
- YJU2 (YJU2 splicing factor homolog)
- EFTUD2 (elongation factor Tu GTP binding domain containing 2)
- SF3A3 (splicing factor 3a subunit 3)
- RBM42 (RNA binding motif protein 42)
- CD2BP2 (CD2 cytoplasmic tail binding protein 2)
- SNRPD1 (small nuclear ribonucleoprotein D1 polypeptide)
- BCAS2 (BCAS2 pre-mRNA processing factor)
- LSM8 (LSM8 homolog, U6 small nuclear RNA associated)
- CWC27 (CWC27 spliceosome associated cyclophilin)
- SART1 (spliceosome associated factor 1, recruiter of U4/U6.U5 tri-snRNP)
- EIF4A3 (eukaryotic translation initiation factor 4A3)
- SNRPB2 (small nuclear ribonucleoprotein polypeptide B2)
- PRPF18 (pre-mRNA processing factor 18)
- SNU13 (small nuclear ribonucleoprotein 13)
- PRPF3 (pre-mRNA processing factor 3)
- CWF19L2 (CWF19 like cell cycle control factor 2)
- PRPF19 (pre-mRNA processing factor 19)
- SYF2 (SYF2 pre-mRNA splicing factor)
- SNRPB (small nuclear ribonucleoprotein polypeptides B and B1)
- HNRNPM (heterogeneous nuclear ribonucleoprotein M)
- BCLAF3 (BCLAF1 and THRAP3 family member 3)
- ZMAT2 (zinc finger matrin-type 2)
- USP39 (ubiquitin specific peptidase 39)
- SRSF2 (serine and arginine rich splicing factor 2)
- LSM5 (LSM5 homolog, U6 small nuclear RNA and mRNA degradation associated)
- RBM8A (RNA binding motif protein 8A)
- PPIL4 (peptidylprolyl isomerase like 4)
- ZNF830 (zinc finger protein 830)
- PPIL1 (peptidylprolyl isomerase like 1)
- CASC3 (CASC3 exon junction complex subunit)
- SNRPF (small nuclear ribonucleoprotein polypeptide F)
- SCNM1 (sodium channel modifier 1)
- CIRSR (corepressor of RBPJ and splicing regulator)
- SNRPG (small nuclear ribonucleoprotein polypeptide G)
- AMDHD1 (amidohydrolase domain containing 1)
- CRNKL1 (crooked neck pre-mRNA splicing factor 1)
- WDR83 (WD repeat domain 83)
- PLRG1 (pleiotropic regulator 1)
- WDR70 (WD repeat domain 70)
- HNRNPA2B1 (heterogeneous nuclear ribonucleoprotein A2/B1)
- U2AF2 (U2 small nuclear RNA auxiliary factor 2)
- PPIE (peptidylprolyl isomerase E)
- DHX16 (DEAH-box helicase 16)
- AQR (aquarius intron-binding spliceosomal factor)
- PPIL2 (peptidylprolyl isomerase like 2)
- ISY1 (ISY1 spliceosome associated protein)
- SRRM2 (serine/arginine repetitive matrix 2)
- PHF5A (PHD finger protein 5A)
- SNRPN (small nuclear ribonucleoprotein polypeptide N)
- SNRPD3 (small nuclear ribonucleoprotein D3 polypeptide)
- SNRPC (small nuclear ribonucleoprotein polypeptide C)
- PRPF8 (pre-mRNA processing factor 8)
- LSM7 (LSM7 homolog, U6 small nuclear RNA and mRNA degradation associated)
- SNRNP40 (small nuclear ribonucleoprotein U5 subunit 40)
- RBM22 (RNA binding motif protein 22)
- RHEB (Ras homolog, mTORC1 binding)
- SF3A2 (splicing factor 3a subunit 2)
- FRG1 (FSHD region gene 1)
- DDX39B (DExD-box helicase 39B)
- NKAP (NFKB activating protein)
- RNF113A (ring finger protein 113A)
- XAB2 (XPA binding protein 2)

Genes annotated directly: part of, IBA (21):
DHX40, SRP19, DNAJC17, TXNL4B, DQX1, MAGOH, ZRSR2, NUCLEOLIN, LOC106995447, CLNS1A, RBMXL1, DHX32, A0A5F7ZF74, MAGOHB, RBMX, TRA2A, U2AF1L4, LOC106995411, LOC106995413, RBMXL2, A0A1D5QBC4

Genes annotated directly: part of, IEA; IBA (5):
CTNNBL1, GPKOW, SLU7, SNRPA1, SRRM1

Genes annotated directly: part of, IBA; IEA (11):
BUD31, CACTIN, CDC5L, DHX15, DHX38, FAM32A, SNIP1, SNRNP200, TRA2B, TXNL4A, U2AF1

Further genes annotated to more specific terms (63):
- A0A1D5R225
- A0A5F7ZYR7
- A0A5F8ABQ2
- A0A5F8ACL2
- A0A5F8AF49
- A0A5F8ALZ7
- A0A5F8ASU6
- ADAR (adenosine deaminase RNA specific)
- ARMC7 (armadillo repeat containing 7)
- CCDC12 (coiled-coil domain containing 12)
- CENATAC (centrosomal AT-AC splicing factor)
- CWF19L1 (CWF19 like cell cycle control factor 1)
- DDX42 (DEAD-box helicase 42)
- DDX5 (DEAD-box helicase 5)
- DHX35 (DEAH-box helicase 35)
- ESS2 (ess-2 splicing factor homolog)
- F6XM83
- F7HC96
- F7HQG4
- F7HT04
- GCFC2 (GC-rich sequence DNA-binding factor 2)
- GPATCH1 (G-patch domain containing 1)
- HNRNPA1L2 (heterogeneous nuclear ribonucleoprotein A1 like 2)
- HNRNPA3 (heterogeneous nuclear ribonucleoprotein A3)
- HNRNPF (heterogeneous nuclear ribonucleoprotein F)
- HNRNPH1 (heterogeneous nuclear ribonucleoprotein H1)
- HNRNPK (heterogeneous nuclear ribonucleoprotein K)
- HNRNPR (heterogeneous nuclear ribonucleoprotein R)
- HNRNPU (heterogeneous nuclear ribonucleoprotein U)
- HTATSF1 (HIV-1 Tat specific factor 1)
- IK (IK cytokine)
- LOC698743
- LOC708923 (heterogeneous nuclear ribonucleoprotein A1-like)
- LOC711104
- LSM2 (LSM2 homolog, U6 small nuclear RNA and mRNA degradation associated)
- LSM3 (LSM3 homolog, U6 small nuclear RNA and mRNA degradation associated)
- LUC7L (LUC7 like)
- LUC7L3 (LUC7 like 3 pre-mRNA splicing factor)
- MFAP1 (microfibril associated protein 1)
- MTREX (Mtr4 exosome RNA helicase)
- PABPC1 (poly(A) binding protein cytoplasmic 1)
- PNN (pinin, desmosome associated protein)
- PPIL3 (peptidylprolyl isomerase like 3)
- PRP4K (pre-mRNA processing factor kinase PRP4K)
- PRPF38A (pre-mRNA processing factor 38A)
- PRPF38B (pre-mRNA processing factor 38B)
- PRPF39 (pre-mRNA processing factor 39)
- PRPF40A (pre-mRNA processing factor 40 homolog A)
- PRPF40B (pre-mRNA processing factor 40 homolog B)
- RALY (RALY heterogeneous nuclear ribonucleoprotein)
- RBM41 (RNA binding motif protein 41)
- RBM44 (RNA binding motif protein 44)
- RBM48 (RNA binding motif protein 48)
- RNF113B (ring finger protein 113B)
- RNPC3 (RNA binding region (RNP1, RRM) containing 3)
- SDE2 (SDE2 telomere maintenance homolog)
- SF3B5 (splicing factor 3b subunit 5)
- SMU1 (SMU1 DNA replication regulator and spliceosomal factor)
- SYNCRIP (synaptotagmin binding cytoplasmic RNA interacting protein)
- UPF1 (UPF1 RNA helicase and ATPase)
- ZCCHC8 (zinc finger CCHC-type containing 8)
- ZCRB1 (zinc finger CCHC-type and RNA binding motif containing 1)
- ZMAT5 (zinc finger matrin-type 5)

Identifier: GO:0005681
Synonyms: spliceosome complex
Parent terms: is a nuclear protein-containing complex; is a ribonucleoprotein complex
Child terms with annotated genes: U2-type spliceosomal complex (101); U12-type spliceosomal complex (52); supraspliceosomal complex (2); prespliceosome (17); precatalytic spliceosome (67); catalytic step 1 spliceosome (61); catalytic step 2 spliceosome (105); post-mRNA release spliceosomal complex (34); post-spliceosomal complex (33)
